Compound: SB-226879
Species: Homo sapiens
Database: DSigDB
Evidence: kinase inhibitor profiling, GSK panel

Targets (1):
- MAPK14 (mitogen-activated protein kinase 14): 13.66% of control activity at 1uM
